Factor: NKX2-2 (NK2 homeobox 2)
Species: Homo sapiens
Database: ChIP-Atlas target genes
Method: ChIP-seq peaks within 5 kb of the transcription start site, averaged over public experiments; at most 1,000 genes are listed

Genes ranked by mean peak score (1000):
EVPL, SNRPD3, GUCD1, PERCC1, ZNF764, PCNX1, KIF6, ATP5MC3, EPB41L2, ZNF275, TMEM171, PXMP4, SEPTIN9, MDM4, SNRNP70, HES1, SLC25A6, TMPRSS5, CEP20, FAM32A, EXD2, HAPSTR1, TOR1B, ZNF106, SNAP23,
ATG2A, ARL4A, GAB2, SETDB2, CAB39L, RPL18A, XAGE1B, XAGE1A, CDK14, FAM174C, CENPF, TSNAXIP1, RANBP10, SLC39A8, ZNF575, ETHE1, BCL2L15, GATAD2A, WDR74, UNC5C, PSMA6, SPAST, GPR34, TMEM62, TLE3,
TMEM233, MRPL3, MAPK1IP1L, KCNMB1, FNIP2, SKA2, PRR11, RPE, UCK1, SDCBP2, P4HB, KAT6B, CCDC107, H2BC12, H2AC12, H2BC5, H1-4, SPDYE14, SPDYE10, TBC1D17, OTUD3, ITGB2, AKT1S1, CS, TMEM52,
CALML6, SLC35E1, RAD18, GPR137, DCLRE1B, AP4B1, OR2T34, MINDY2, TPRG1, GAS1, AADAT, JPT1, FAM107B, TSSK6, NDUFA13, PHLDB2, PAXBP1, SH2B3, LOC102724652, CRYAA, ATXN1, PPP1R35, ALG10, S100A8, DGAT1,
TMEM72, SLC11A2, CIBAR2, DCDC2, CSTPP1, ZC3H6, TIMM10B, TBL1XR1, PARP2, ARFIP2, PPP5D1P, CALM3, SUFU, ACTR1A, GTF2F2, FFAR3, RALB, BAZ2A, CSTF3, CHMP5, BAG1, MTF2, SYTL2, QSER1, JOSD1,
GTPBP1, ZNF687, SLC39A13, NARF, CSGALNACT2, MARCKS, KCNIP1, TRMT2A, RANBP1, INTS1, KCNAB2, ID4, IRF2BPL, ZNF785, NFKBIA, CTXND2, CASP7, PSMC3, NFKBIL1, ATP6V1G2, TOMM40, SLAMF1, ITFG2, STAT2, HSP90B1,
APOF, MAP3K13, DNAJC25-GNG10, DNAJC25, TEX46, POLL, KDM1A, DPCD, USP1, PRR5L, KHDRBS1, C6orf62, UTP3, NRL, DCAF11, C19orf67, UBL4B, CHPF2, ABCF2, SLC7A2, ESYT2, PPP1R37, LOC389831, TSC1, NEU4,
GFI1B, C3orf52, TCF7, AKAP11, HMG20B, EPHB3, ESYT1, EXOC6, AP3M2, AFTPH, G3BP1, RPL27, MAMLD1, LIMK1, CHEK1, PREX1, NABP1, RPS2, RNF151, HABP2, DYNC2I2, TPR, ODR4, RNF224, RNF208,
RASA4B, CYSRT1, ZBTB40, EPG5, EIF3F, VPS37B, SZRD1, VCPIP1, RNF103-CHMP3, RMND5A, C8orf44-SGK3, VGF, NUDT9, OPRM1, ZNF483, PA2G4, LTB4R2, LTB4R, CIDEB, ZNF70, VPREB3, ZNF143, TSNAX, SKIDA1, GIT2,
ANKRD13A, MYNN, ATL3, ACTRT3, TPD52, VPS13B, PHLDB1, KATNB1, C1orf174, MTX2, LRRC47, GPBP1, PPME1, CSRNP3, C2CD3, GRAMD4, WIPF2, PTGES3, PRTG, EIF5A2, MFF, GTF3C5, DUSP6, MTMR12, FBRSL1,
RAC1, ATG16L1, PHF12, GANAB, ALKBH3, TMEM229A, SARS1, HYCC1, UBR2, SCAF11, EVA1A, SSBP4, KMT2A, ACP3, CORO2B, ANKHD1-EIF4EBP3, ANKHD1, WIZ, ZEB2, KIFC1, EXOSC5, BCKDHA, TRIOBP, TEDC1, STING1,
NUP205, EEPD1, CRIP1, PEX16, LARGE2, ADO, SLC39A4, PYROXD1, PRR14, PNKD, GRK6, CPSF1, AAMP, RTL5, MYL12B, CHLSN, PROSER3, HSPB6, RBM4, RPAIN, NUP88, FEM1A, TP53BP1, MAGI3, PSMD8,
IL33, HSPA1L, HSPA1A, FNBP4, CCDC174, ZNF331, CSKMT, C11orf98, AUTS2, UBB, SPATC1L, KIAA0319, ZNF704, IFT27, PPP6R2, MAP3K5, KRTAP4-9, TCP11L1, TMT1B, ZNF3, GBA1, DHX8, UGGT1, SMG7, ARID1A,
ADNP2, TBCD, NF2, COPZ1, SH3BP4, RBX1, PIH1D2, NUCKS1, NKAPD1, H4C15, H4C14, SSR3, JPT2, CUEDC2, SLC25A36, PPP1R21, SZT2, SLC25A25, MED8, TMEM70, TES, ELOC, ARL14EP, SIRT4, NEBL,
NAA16, MTRF1, MAP3K1, PLEKHF1, L3MBTL1, FUS, DNAI3, SSH2, SLC35E2A, NOXA1, EFCAB5, PPP6R1, AUNIP, TSTD2, SYBU, NCBP1, LBH, DHODH, TSKU, TMEM238, RPL28, VTA1, SYNGAP1, POR, NMBR,
CUTA, SPATA31J1, SPRING1, RNFT2, HARBI1, ATG13, ZFYVE27, PRADC1, NGDN, MPV17L2, CHURC1-FNTB, CHURC1, CCT7, TRAPPC6A, SMN2, SMN1, BLOC1S3, MTHFD2L, MRTFA, MEA1, KLHDC3, DLG1, ABHD1, ZNF408, RAP2B,
PAFAH2, FDXACB1, CFAP68, BRD2, ARHGAP1, SLC4A2, SH3RF2, PDK2, CDK5, NFE2L1, KLF6, HOXC6, HOXC4, DENND3, ROR2, MYEOV, IGF1R, BCORL1, TOMM5, SAP30BP, RECQL5, TCF4, PPM1D, PARN, KDM3A,
GTF2A2, DNM2, CCNB1IP1, BFAR, SLC25A3, MAP2K5, EMP3, EIF2B2, ODAD1, WDR24, PODN, PHACTR4, VPS26A, SETD3, RPUSD2, PGAP2, GALK2, COPS2, CCNK, CCDC32, DNAAF9, SPRYD4, OR2T5, OR2T29, CPD,
TMEM256, SERPINE2, NLGN2, ENDOG, MTHFR, KLHL24, ELL, CLCN6, CASP1, B3GAT3, TAF1B, LY6E, KCTD9, EP300, CDCA2, TTC21B, TRIM44, SPSB2, NOL6, C1orf74, AKT2, USP32, SLC46A3, PDGFRB, MTM1,
MITD1, C6orf89, NDST2, MAP4K1, EIF3K, EEF1E1, TBL2, RPL13A, MSH5, FBXL19, CLIC1, CHRNA9, ARIH1, TMED1, LY6G6F-LY6G6D, LY6G6F, CUL4B, ABHD16A, NECTIN3, EIF4A1, CALM2, ZNF318, ZNF142, STMP1, SLAIN1,
DCC, BCS1L, SYCE3, RMND1, PPP1R14C, LOC645177, HLA-E, LINC02909, DCPH1, SSH1, SLC36A4, RAB5B, PARS2, OXR1, H2BC26, H2AC25, FKBP3, FANCM, EIF3M, BRWD1, SPTBN4, SNRPD1, EXTL1, CCNI, BLVRB,
SLC39A10, RHOH, MRPL4, FILIP1, TMEM198, PANK1, EIF4A2, CHPF, ASF1B, UFM1, TCTN3, RAB5A, NEU1, LMCD1, H4C2, H3C2, H2AC4, EFHB, CCNC, BAHCC1, TIGD5, EEF1D, CREB3L2, ZIC3, SPAG8,
LRPPRC, HINT2, BICD2, NDST4, HNRNPL, RASAL2, PTMS, PPRC1, MON1B, MKNK2, KPNA5, IFT172, FOS, FHIP1B, CNGA4, TMEM87A, TMEM79, SSBP2, SMG5, PPIE, GANC, DUX4, CXCR4, CCDC146, ZBTB37,
SEC14L1, PTBP1, MCTS1, COL21A1, TSPAN2, PRKCSH, ODAD3, UBA1, SPTLC2, REPIN1, CDK5RAP3, VIRMA, USE1, TMX2, TAF6L, SF3B2, PRPF18, MED19, KHDC4, ISG20, HSPA1B, H1-3, GAL3ST3, CITED1, AP3S1,
ADNP, ZNF223, ZMYM4, ZFYVE21, XRCC3, TOX4, RELL1, RAB2B, PTPN12, ZSCAN16, ZNF576, TUFM, SH2B1, IRGQ, ZNF655, ZBED5, TICRR, SULF1, MTMR10, LIMS1, CYB5B, CCNT1, ATP1B4, ZFYVE16, VAMP5,
TEDDM1, RPS3A, KLHDC10, GLUL, FRG2C, ELMOD2, VPS52, UPF2, TTC17, RPS18, KRT80, DUSP28, B3GALT4, ANKMY1, WFS1, SMCO2, KLF16, EFCAB6, APOA1, ZNF346, CREBZF, ZBTB6, STX6, NPM1, MVD,
LENG9, KIF1B, GTF3C6, CBX8, TMPO, LMAN2, EIF2B5, CASTOR2, YKT6, RP1L1, ORAI3, OR5A2, NOL8, L2HGDH, DMAC2L, CNOT3, CENPP, ARPC2, MAD2L2, LDHB, ZNF865, ZNF524, TMEM97, SEPHS2, PRC1,
C14orf119, C11orf91, ACIN1, ZNF461, SEMA3C, TRABD, SLC19A2, NOP53, HNRNPD, CALHM5, SLBP, RBM42, PITX3, HNRNPUL1, GBF1, FRG1, ZNF622, RPS11, RABL2B, NDUFB3, MRPL20, FMN1, HYCC2, EIF2AK1, DORIP1,
USP39, RFX1, CGRRF1, C2orf68, C10orf88, ACTA2, ZMYM3, VPS35, USPL1, TIMM9, RCOR1, PCYOX1L, MRPS11, MRPL46, KIAA0586, HSFX2, HSFX1, HMGB1, DNAJC27, CDIPT, UTS2, TIMM22, TBP, RANBP9, RAMAC,
PSMB1, NR4A3, NDRG1, ERCC6L, DDX49, COPE, DRC2, WNK1, PSMD10, OPA1, MAN2A1, KRTAP4-5, GID4, DLGAP5, COX16, CDK1, ATPAF2, ATG4A, TMTC3, TBC1D13, SLC25A28, INAFM2, IBA57, CSTF1, COQ3,
CEP290, AURKA, RNF4, RGS10, RAB11B, EPHA5, EEF2, CLPP, ADPRHL1, SP1, PPP1R3F, MTOR, FOXP3, ZNF250, MVK, SLC71A2, LOC388282, KIFC3, GRAMD1B, ELSPBP1, COPS4, BSPH1, ZNF112, PPP2R5E, PCNX4,
MRPL35, MPDU1, LOC100996842, IMMT, HOXB6, GTF2H3, EIF2B1, CD68, SNRPE, SLC24A1, LDLR, INTS14, HSPE1-MOB4, HSPE1, HSPD1, ZNF789, VMAC, TNFSF13B, STAP2, NDUFA11, MPND, MLEC, LTBP1, KAT7, CCDC15,
ALAD, ZNF628, ZNF335, SIRT6, NCOR2, JRK, CLPTM1L, ANKRD24, ZKSCAN2, UAP1, STEAP1, SLC12A6, NUTM1, NOP10, MAPK8, GADD45A, FGF1, DHX16, ZNF572, HUS1, CD82, ASMTL, ZSWIM9, TOMM40L, SRGAP2,
SDE2, NKX2-2, NEO1, LINGO2, LIG1, KAT8, GIPC1, FDXR, RUMY1, APOA2, WDR97, TMEM127, RPS24, RPL37, RASA4, POLR3A, PEAK1, MME, MDP1, MAF1, LOC105372440, HMG20A, FAM111B, DENR, CLEC16A,
CIAO1, CHMP4A, ACP4, ZCCHC3, WBP1L, WBP11, TMEM43, SYCP2L, SLC39A9, RNASEH1, RETSAT, PEX19, MRPL38, SLC71A1, IMP4, HSPB1, GCM2, ERH, CTDSP2, CSNK1A1, CHCHD4, VMA22, C12orf60, ALG14, UBR1,
UBC, TCF3, RC3H2, PER1, NDUFA6, IRF7, CD300LG, TRIP10, TMEM183A, SMARCA4, RPUSD3, RPL7, RDH10, RBM27, MED26, GPR108, EPRS1, EIF2B3, C7, BFSP1, RNASEH2C, PES1, PCDH7, MSL2, ATF3,
VPS4B, UTP15, TIMM44, PPP3R1, PHF21A, MARCHF8, DDOST, DAPK3, ANKRA2, TRAPPC4, TMEM37, SPMIP9, SSU72, SRSF10, SORBS3, RPS25, NACA, GATB, ELP5, EIF4G2, DNM1L, CTDNEP1, ATF7IP, USP16, UBXN6,
TMEM170B, SRGAP2B, PROX2, GLI4, RUMY4, RUMY3, CAMTA1, SQSTM1, RPL15, PHLPP1, OXA1L, NSMCE1, NKIRAS1, LDHA, LDB2, KMT5C, COL23A1, ADCK5, ZNF787, TSACC, STARD3NL, SPOP, SH3BP1, SERTAD3, RPS29,
PTEN, PSMB7, PPP2R1A, KRI1, KLLN, FRMD6, GARIN4, DHPS, CDKN2D, CCT3, BPGM, ARHGAP4, ZNF132, UBOX5, NME7, L3MBTL3, ILF3, IGFBP7, FASTKD5, FAM227B, DTWD1, DHTKD1, BLZF1, ZNF500, ZBTB14,
UBE2B, MPHOSPH6, KLF3, GOLGB1, FMR1, EVI2B, EFR3A, CTDSPL2, CLASRP, CDKL3, C2CD5, ZNF263, UBR5, SRSF5, SMARCD2, SLC44A2, PKP1, MFN2, EIF1AD, CDC42EP5, BANF1, TULP3, TSC22D4, SLC25A11, RNF167
